Histidine catabolism
Homo sapiens, Harmonizome dataset Reactome Pathways 2024

Link: https://reactome.org/PathwayBrowser/#/R-HSA-70921
Set type: pathway
Association: protein-pathway associations from curated pathways
Measurement: association by literature curation

Genes (8):
AMDHD1, CARNMT1, CARNS1, FTCD, HAL, HDC, HNMT, UROC1
